# hydrolysis

Organism: Homo sapiens
Source: Harmonizome dataset GeneRIF Biological Term Annotations
Set type: biological term
Association: gene-biological term associations from literature-supported statements describing functions of genes
Measurement: association by literature curation

Genes (197):
ATL2, VPS4A, NOX4, RUVBL2, IFNG, APOA5, CD38, LIPC, ABCA4, PNPLA2, CYP2C19, TIMP1, ABCE1, TRPM6, TRPM4, LIPA, ABCC8, NME1, RNASE1, MYO9B, CDH1, CTSH, ABCA1, RAB11B, LARS1,
TPM1, BAG1, ACYP1, BRIP1, SAR1A, SACS, SLC2A1, ENTPD1, ARG1, TDP1, DHX58, APOB, MMP1, PNPLA6, PLIN5, RAB5A, DCPS, RECQL5, ATRX, GBP1, TWNK, PON2, KATNA1, CYP2C8, ACHE,
RNASEH1, LIPF, MIR27A, PDE4B, PDE5A, PLA2G6, NEWENTRY, ASPA, CHIT1, PTPA, MMP2, BAX, RAP1GAP, GCG, NUB1, ABCB1, FTH1, BCHE, PON1, EIF6, ELANE, HRAS, AFG3L2, TFRC, GALC,
EPPIN, PON3, ACER3, ARHGAP1, F2R, TLN1, MRPL58, DNM1L, ACO1, PLCZ1, BCL2L1, PLIN3, HSPA1A, NUDT5, PIF1, MYO3A, PPARD, RIGI, KIF11, PPT1, LPL, KLK3, RHO, HYAL1, TUB,
ATP5F1C, NAMPT, PNPLA3, TAP2, PDE4A, ABCC1, DPEP1, F3, IFIH1, ETF1, CES1, HINT1, PLAU, ATL1, GM2A, TAP1, FURIN, HSP90AA1, LRRK2, IQGAP1, KLHL14, APOE, TRPC6, ACOT8, CYP2J2,
PPARG, CFTR, NR3C1, MFN2, VTA1, CES2, FAF2, F2RL1, ERCC6, ELN, DNM1, CDC42, TREX2, TNF, SRXN1, BCL11B, KIF5B, PDE3A, VCP, ABCG2, RAC1, APOC2, SPG7, NCEH1, VPS4B,
TOP2A, TMPRSS15, MIR27B, FHIT, PLA2G2A, PDE6G, ABCB9, LIPE, PNPLA4, STIP1, ATP5F1B, HDDC3, HSPA4, PRDX1, CD44, HPSE, EGFR, UPF1, FAAH, SPAST, PTPN11, ACTC1, DGKE, RAD51, ARHGAP44,
PARP1, PLA2G7, NTAN1, MYO6, RHOQ, ACE, RHEB, MPG, ATP5F1A, ABCC4, FTMT, CBS, IDE, PLA2G10, RAB4A, AMY1A, ACOT13, RASA3, ALPL, MGAM, HSP90AB1, ENPP6
